Gene list: Genetic transient congenital hypothyroidism ORPHA:226316
Species: Homo sapiens
Database: Enrichr library Orphanet Augmented 2021
Set type: genes associated with a disease
Resource: http://www.orphadata.org/

Genes (101):
- AC069513
- ACE2 (angiotensin converting enzyme 2)
- ADH1C (alcohol dehydrogenase 1C (class I), gamma polypeptide)
- AGR2 (anterior gradient 2, protein disulphide isomerase family member)
- AGR3 (anterior gradient 3, protein disulphide isomerase family member)
- B3GNT3 (UDP-GlcNAc:betaGal beta-1,3-N-acetylglucosaminyltransferase 3)
- BICDL2 (BICD family like cargo adaptor 2)
- BNIP5 (BCL2 interacting protein 5)
- C1orf116 (chromosome 1 open reading frame 116)
- C6orf132 (chromosome 6 open reading frame 132)
- CAPN8 (calpain 8)
- CBLC (Cbl proto-oncogene C)
- CEACAM5 (CEA cell adhesion molecule 5)
- CEACAM6 (CEA cell adhesion molecule 6)
- CEACAM7 (CEA cell adhesion molecule 7)
- CFTR (CF transmembrane conductance regulator)
- CLCA4 (chloride channel accessory 4)
- CLDN4 (claudin 4)
- COL17A1 (collagen type XVII alpha 1 chain)
- CWH43 (cell wall biogenesis 43 C-terminal homolog)
- CXCL17 (C-X-C motif chemokine ligand 17)
- CYP2C18 (cytochrome P450 family 2 subfamily C member 18)
- DUOX1 (dual oxidase 1)
- DUOX2 (dual oxidase 2)
- DUOXA1 (dual oxidase maturation factor 1)
- DUOXA2 (dual oxidase maturation factor 2)
- EHF (ETS homologous factor)
- ELF3 (E74 like ETS transcription factor 3)
- EPS8L3 (EPS8 signaling adaptor L3)
- ERN2 (endoplasmic reticulum to nucleus signaling 2)
- FAM3D (FAM3 metabolism regulating signaling molecule D)
- FER1L6 (fer-1 like family member 6)
- FUT2 (fucosyltransferase 2 (H blood group))
- FUT3 (fucosyltransferase 3 (Lewis blood group))
- FUT6 (fucosyltransferase 6)
- FXYD3 (FXYD domain containing ion transport regulator 3)
- GCNT3 (glucosaminyl (N-acetyl) transferase 3, mucin type)
- GGT6 (gamma-glutamyltransferase 6)
- GJB4 (gap junction protein beta 4)
- GPR15LG (G protein-coupled receptor 15 ligand)
- GPX2 (glutathione peroxidase 2)
- IL22RA1 (interleukin 22 receptor subunit alpha 1)
- IRF6 (interferon regulatory factor 6)
- ITGB6 (integrin subunit beta 6)
- KLK11 (kallikrein related peptidase 11)
- KLK12 (kallikrein related peptidase 12)
- KLK13 (kallikrein related peptidase 13)
- KRT6A (keratin 6A)
- KRT6B (keratin 6B)
- LAD1 (ladinin 1)
- LCN2 (lipocalin 2)
- LIPH (lipase H)
- LY6D (lymphocyte antigen 6 family member D)
- MROH3P (maestro heat like repeat family member 3, pseudogene)
- MS4A8 (membrane spanning 4-domains A8)
- MUC13 (mucin 13, cell surface associated)
- MUC2 (mucin 2, oligomeric mucus/gel-forming)
- MUC20 (mucin 20, cell surface associated)
- MUC4 (mucin 4, cell surface associated)
- NECTIN4 (nectin cell adhesion molecule 4)
- OVOL1 (ovo like transcriptional repressor 1)
- PIGR (polymeric immunoglobulin receptor)
- PLEKHS1 (pleckstrin homology domain containing S1)
- POF1B (POF1B actin binding protein)
- PRR15L (proline rich 15 like)
- PRSS22 (serine protease 22)
- PRSS8 (serine protease 8)
- RAB25 (RAB25, member RAS oncogene family)
- RASSF6 (Ras association domain family member 6)
- S100A14 (S100 calcium binding protein A14)
- SACK1E (scaffolding CK1 anchoring protein E)
- SACK1F (scaffolding CK1 anchoring protein F)
- SCEL (sciellin)
- SCGB2A1 (secretoglobin family 2A member 1)
- SCNN1A (sodium channel epithelial 1 subunit alpha)
- SCNN1B (sodium channel epithelial 1 subunit beta)
- SDCBP2 (syndecan binding protein 2)
- SDR16C5 (short chain dehydrogenase/reductase family 16C member 5)
- SERPINB13 (serpin family B member 13)
- SERPINB3 (serpin family B member 3)
- SERPINB5 (serpin family B member 5)
- SLC13A2 (solute carrier family 13 member 2)
- SLC44A4 (solute carrier family 44 member 4)
- SLC5A1 (solute carrier family 5 member 1)
- SLC6A14 (solute carrier family 6 member 14)
- SMIM22 (small integral membrane protein 22)
- SPRR1B (small proline rich protein 1B)
- SPRR2A (small proline rich protein 2A)
- SPRR3 (small proline rich protein 3)
- ST6GALNAC1 (ST6 N-acetylgalactosaminide alpha-2,6-sialyltransferase 1)
- TMC4 (transmembrane channel like 4)
- TMEM238L (transmembrane protein 238 like)
- TMPRSS2 (transmembrane serine protease 2)
- TMPRSS4 (transmembrane serine protease 4)
- TRIM29 (tripartite motif containing 29)
- TRIM31 (tripartite motif containing 31)
- TSPAN1 (tetraspanin 1)
- TSPAN8 (tetraspanin 8)
- UGT1A10 (UDP glucuronosyltransferase family 1 member A10)
- WFDC2 (WAP four-disulfide core domain 2)
- XDH (xanthine dehydrogenase)
